Disease: Absent distal interphalangeal creases
Species: Homo sapiens
Database: DisGeNET, all sources
UMLS: C1861349
Class: Finding

Score 0.1 to 0.3 (6):
- HOXD13 (homeobox D13)
- IHH (Indian hedgehog signaling molecule)
- LMX1B (LIM homeobox transcription factor 1 beta)
- TPM2 (tropomyosin 2)
- NOG (noggin)
- MAGEL2 (MAGE family member L2)
